Organism: Mus musculus
Source: MSigDB 2026.2.Mm, Mammalian Phenotype Ontology

Members (77):
Adar, Arf6, Bmp4, Cbfb, Cdk13, Cnnm2, Csnk1a1, Dennd1a, Dnm1l, Dyrk1a, Eloa, Enkur, Esrp2, Etv6, Fam20b, Fgfr2, Gata3, Gata6, Gimap5, Gm22317, Gm3867, Gm49984, Gpatch8, Gpr107, Hhex,
Hlx, Icmt, Jun, Klf6, Kmt2a, Lig1, Maml1, Map2k4, Mbtd1, Mecom, Med1, Men1, Met, Morrbid, Msx1, Mtmr9, Mtx1, Myb, Mycn, Ncoa6, Nf1, Ola1, Pbx1, Pclo, Pcsk5,
Pdx1, Pex11b, Pigq, Pkd2, Pkhd1, Pknox1, Prox1, Ptk2, Ptpn12, Rapgef2, Rxra, Samd1, Scnn1a, Shh, Slc20a1, Slc7a7, Smad2, Sox17, Tfam, Tgfb1, Tgfbr3, Ttn, Ubb, Ubc, Wnt2,
Wt1, Xbp1

Gene set: MP_ABNORMAL_LIVER_DEVELOPMENT
any anomaly in the differentiation of the bile-secreting organ that is important for detoxification, for fat, carbohydrate, and protein metabolism, and for glycogen storage
Exact source: MP:0000596
